cardiac valvular dysplasia, X-linked
Homo sapiens, GenCC gene-disease validity submissions

Identifier: MONDO:0010753

Genes (1):
- FLNA (filamin A): moderate (x-linked, Ambry Genetics); strong (x-linked, Labcorp Genetics (formerly Invitae)) PMID:17190868 PMID:21773876; supportive (x-linked, Orphanet) PMID:17190868
